double-strand break repair via alternative nonhomologous end joining
Gallus gallus, Gene Ontology annotations

An instance of double-strand break repair via nonhomologous end joining that is independent of factors important for V(D)J recombination (as opposed to classical nonhomologous end joining). It often results in a deletion with microhomology (i.e. 5-25bp homology) at the repair junction. Among different subclasses of nonhomologous end joining (NHEJ), alternative NHEJ appears to play a significant role in the etiology of mutations that arise during cancer development and treatment.

Identifier: GO:0097681
Synonyms: double-strand break repair via microhomology-mediated end joining
Parent terms: is a double-strand break repair via nonhomologous end joining
Aspect: biological process
Evidence codes: IBA biological aspect of ancestor; IEA electronic annotation

Genes annotated directly (2):
- HMCES (5-hydroxymethylcytosine binding, ES cell specific): involved in, IBA; IEA
- POLQ (DNA polymerase theta): involved in, IBA; IEA

Genes annotated directly: involved in, IEA (5):
HELQ, LIG3, NBN, PLK1, TOPBP1
